# Imidazoles

Organism: Homo sapiens
Source: Harmonizome dataset CTD Gene-Chemical Interactions
Set type: chemical
Association: gene-chemical associations by manual literature curation
Measurement: association by literature curation

A five-membered organic heterocycle containing two nitrogen atoms at positions 1 and 3, or any of its derivatives; compounds containing an imidazole skeleton. (Chemical Entities of Biological Interest Ontology, CHEBI_24780)

Genes (7):
- CYP2B6 (cytochrome P450 family 2 subfamily B member 6)
- CYP2E1 (cytochrome P450 family 2 subfamily E member 1)
- CYP3A4 (cytochrome P450 family 3 subfamily A member 4)
- ESR1 (estrogen receptor 1)
- HMOX1 (heme oxygenase 1)
- NR1I3 (nuclear receptor subfamily 1 group I member 3)
- PTGS2 (prostaglandin-endoperoxide synthase 2)

Link: http://ctdbase.org/detail.go?type=chem&acc=D007093
